Organism: Homo sapiens
Source: Harmonizome dataset Pathway Commons Protein-Protein Interactions
Set type: interacting protein
Association: protein-protein associations from low-throughput or high-throughput protein-protein interaction data
Measurement: association by data aggregation

Genes (15):
- IRF9 (interferon regulatory factor 9)
- FGF1 (fibroblast growth factor 1)
- CEP57 (centrosomal protein 57)
- VAT1 (vesicle amine transport 1)
- VCL (vinculin)
- NRF1 (nuclear respiratory factor 1)
- PHYHIP (phytanoyl-CoA 2-hydroxylase interacting protein)
- THOC7 (THO complex subunit 7)
- NUDT21 (nudix hydrolase 21)
- UBC (ubiquitin C)
- SYT1 (synaptotagmin 1)
- IL1A (interleukin 1 alpha)
- PCYT1A (phosphate cytidylyltransferase 1A, choline)
- STK4 (serine/threonine kinase 4)
- IGBP1 (immunoglobulin binding protein 1)

Set: S100A13
S100 calcium binding protein A13. The protein encoded by this gene is a member of the S100 family of proteins containing 2 EF-hand calcium-binding motifs. S100 proteins are localized in the cytoplasm and/or nucleus of a wide range of cells, and involved in the regulation of a number of cellular processes such as cell cycle progression and differentiation. S100 genes include at least 13 members which are located as a cluster on chromosome 1q21. This protein is widely expressed in various types of tissues with a high expression level in thyroid gland. In smooth muscle cells, this protein co-expresses with other family members in the nucleus and in stress fibers, suggesting diverse functions in signal transduction. Multiple alternatively spliced transcript variants encoding the same protein have been found for this gene. [provided by RefSeq, Jul 2008] (NCBI Entrez Gene Database, 6284)
Link: http://www.ncbi.nlm.nih.gov/gene/6284
